CEDNIK syndrome
Homo sapiens, Alliance of Genome Resources disease annotations

A syndrome that has material basis in homozygous mutation in the SNAP29 gene and characterized by a unique constellation of clinical manifestations including microcephaly, severe neurologic impairment, psychomotor retardation, failure to thrive, facial dysmoprhism, palmoplantar keratoderma and late-onset ichthyosis.

Identifier: DOID:0060337
Synonyms: cerebral dysgenesis, neuropathy, ichthyosis and keratoderma syndrome; cerebral dysgenesis, neuropathy, ichthyosis, and palmoplantar keratoderma syndrome
Parent terms: is a autosomal recessive disease; is a palmoplantar keratosis; is a Neurocutaneous Syndromes
Evidence codes: IAGP association of genotype and phenotype; IEA electronic annotation

Associated genes (1):
- SNAP29 (synaptosome associated protein 29): implicated via orthology, IEA based on Snap29 (Mmu), snap29 (Dre) | implicated, IAGP
